Organism: Gallus gallus
Source: Gene Ontology annotations
Aspect: biological process
Evidence codes: IBA biological aspect of ancestor; IEA electronic annotation; ISS sequence or structural similarity

Genes annotated directly (4):
- CYFIP1 (cytoplasmic FMR1 interacting protein 1): involved in, IEA
- LLPH (LLP homolog, long-term synaptic facilitation factor): involved in, ISS; IBA
- A0A8V0Z6U3: involved in, IBA
- CYFIP2 (cytoplasmic FMR1 interacting protein 2): involved in, IEA

GO term: dendrite extension
Long distance growth of a single dendrite involved in cellular development.
Identifier: GO:0097484
Parent terms: is a neuron projection extension
